MP_ABNORMAL_NASAL_BONE_MORPHOLOGY
Mus musculus, MSigDB 2026.2.Mm, Mammalian Phenotype Ontology

any structural anomaly of either of two rectangular bone plates forming the bridge of the nose

Exact source: MP:0000102

Members (71):
Adamtsl2 Alkbh1 Ankrd11 Arid5b B3glct Baz1b Bmp4 Bmp5 Brd4 Cdo1 Chst11 Col11a2 Col2a1 Crebbp Crkl Ddr2 Dkk1 Dlx5 Dlx6 Dnmt3b Ehmt1 Fbln1 Fgf9 Fgfr1 Fgfr2
Fgfr3 Frem1 Gja1 Gt(ROSA)26Sor Gusb Hbs1l Hcfc1 Hspg2 Lztr1 Mbd5 Mettl5 Mir140 Msx1 Nell1 Nkd1 Npr2 Pax6 Pdgfra Phex Prdm16 Prickle1 Prkra Psip1 Rai1 Rogdi
Ror2 Rpl38 Runx2 Ryk Sall4 Satb2 Schip1 Sh3pxd2b Six1 Slc10a7 Sp3 Spry2 Tcof1 Tfap2a Tgds Tgif1 Tiparp Tmco1 Tmem107 Tmem94 Wwp2
